Organism: Homo sapiens
Source: Harmonizome dataset TISSUES Text-mining Tissue Protein Expression Evidence Scores
Set type: tissue
Association: protein-tissue associations from automated text-mining of biomedical literature
Measurement: association by text-mining

Genes (606):
GUSB, SIGLEC10, ARMC1, IAH1, COX5B, TMA7, AGPS, DAZAP1, DCAF7, NEDD8, CHMP2A, TUBA3D, PSMD2, TUBA3C, ZNF830, TAP2, ZNF266, BOLL, GSE1, KIN, NR1D1, MATK, CHIA, IPPK, MYB,
PTGDR, CLPTM1, SS18L1, ATP6V0B, YY2, TBPL1, SLC6A16, SLC37A1, ADAP2, PTDSS1, SLC6A9, H1-7, COX11, SLC6A5, PPP3R2, ESCO1, PFN4, SLC6A18, GPC2, SCP2, BTF3, EIF4A3, RPS12, SLC6A17, PFN2,
FEV, DNAAF10, PFN1, SLC6A12, RPS15A, ZNF346, SLC6A13, ADH1A, JPT2, CALR, CFAP410, DMC1, HMGA1, PRG2, RPL3, RMND5A, CSMD1, EDF1, API5, LOXL1, USP4, DNAJC22, GLRX, ATP5F1E, SRSF1,
COX4I1, ATP5F1A, SLC6A14, PSPC1, ORMDL3, TM4SF1, SPEG, GLUL, RPS16, SPARC, ACAA2, SMCP, DPP10, AGAP3, TUBA1C, SLC6A20, PAOX, AKTIP, SLC6A15, SPAG1, TUBB, XPR1, PTMS, PDHA1, NOBOX,
ENTPD8, ATP5F1B, DTX1, LCMT2, NLRP2, VPS11, DSTN, MINK1, LEFTY1, PSPH, FA2H, SLC6A11, DNAH8, CSN1S1, CNTN2, RENBP, COPS2, AXIN2, SLC43A2, CLMP, GLE1, DDB2, TEAD2, SLC6A8, CALM3,
CALM2, CALM1, TPRG1L, UBA1, ENTPD3, TECR, RAD51C, PDCL, APRT, NLN, MPI, NUP214, TMPRSS11D, INPP5A, SLC6A19, SRM, LEFTY2, TOX, ELF5, TMBIM6, AGO1, PGLS, ACAA1, ATP5PO, EHF,
HPX, RARG, DGAT2, LOX, FLAD1, MAZ, ASIC5, NBPF8, RAD21, POU2AF1, ANAPC13, HMGB2, IL17C, RDH11, EIF5A, MS4A2, IMPA1, ABCB6, SIL1, DDB1, TAF8, RAD51, RNASE3, ACAT1, GPI,
PDS5B, GNE, LXN, PGAM2, PCSK2, MANBA, SOD2, ERCC5, GPC1, UGP2, ME1, PRKN, FXYD5, MGAM, PGAM1, STX8, H3-3A, H3-3B, ENTPD1, SLC6A6, BPGM, COASY, RNASEH2A, SLC6A3, AQP7,
GPT, ITGA2, PPP6C, CACNA1B, BMP1, IGHE, DNTT, PPP5C, PPP3CC, PPP2CB, DGAT1, ME3, TUBA1A, ANXA4, ABCG5, IDH2, PAFAH1B1, GSTA2, PPEF1, PDC, DHRS2, PEAR1, PPP1CB, HMGCR, CA8,
ADGRL1, RAB3D, PPP3CB, LGALS4, GZMM, MBL2, FEN1, AP1M2, CTSA, PPP1CC, BIK, PAPSS1, SKP1, CHL1, AP2M1, PPP3CA, PHGDH, KIR2DL3, DAD1, PTGIS, HLA-DRB5, PRDX6, PSMC3, MRPL27, SOS1,
ACP3, PPP4C, SLC5A8, HSPA4, PIWIL1, MRPL58, CD63, PPP1CA, CD4, CD79A, YBX2, ATP9B, IL4, LSM4, SF3B3, SERPINB6, ALK, AGK, NEDD1, HRH1, GZMK, EPX, IL5, ALB, TTC6,
HLA-DRB1, CUL1, FOXP3, GNL2, REEP5, PGM2, CDIPT, SPTSSA, IGHV4-31, RCOR1, RBM14, KALRN, ISYNA1, CCL17, GNL1, RNASE2, PRPF19, NELFCD, SERPINA4, CHTF18, RBBP9, MSMB, PIGC, HCCAT5, HACL2,
IQGAP3, PMS2P1, ICAM1, NDUFAB1, SNTN, CBS, DENND2B, PHIP, JUN, CD80, SMARCC1, HLA-DRB4, FCER1A, TTC1, MIS18BP1, PPP1R14A, LPCAT3, ETFA, MCRIP2, H3-7, GPAM, NCAPD2, TPT1, MDH1, PTGDR2,
SRSF10, STIL, IQUB, PTGDS, ALDH18A1, ADGRG6, TSPO, TGFB1, HK2, SDAD1, AP1M1, CD40LG, MPO, RPL32, CCR3, ADK, CMA1, EIF3H, TGM1, SMR3B, RBX1, CD86, CDSN, MIOX, UCK1,
UCKL1, ASAP3, PSMG4, CCL22, RNASET2, MRS2, IL13, LTF, CSF2, LGR5, TFDP3, YWHAB, FCER2, WDR11, UCK2, TMSB10, GSN, IDH1, ADH4, RAB1A, SDHC, PI3, HLA-DRB3, FBLL1, CAP2,
TBX21, VIT, HLA-DPB1, PIGY, LSM1, DECR1, PIKFYVE, TSLP, NPB, GATA3, ESF1, AGL, GLB1, ADH1B, PGD, ROS1, DGAT2L6, BUB1B, ADAD1, CD40, IL4R, TXN, SMARCB1, MDH2, HM13,
CCL11, SLK, PIN1, HLA-C, TSKU, NFYC, IL2RA, HLA-DQB3, SPTSSB, NQO1, HLA-DQA1, VMAC, GSTM1, RPS3, CTLA4, LIN7A, DNAJC10, UGDH, AUH, PALD1, CTSK, NTF4, IL7R, SCGB1A1, TAC1,
ALPP, ADAM33, CIB1, NSMCE2, FLNC, DNMT3B, LAP3, ALPG, CD164, ALPL, CD19, IL10, MICU1, PPME1, PPA1, FMN1, SRSF2, NCAPD3, PSMD13, RAB2A, TESMIN, CAP1, SYNE2, RGPD1, H2BC26,
H2BC18, H2BC9, H2BC5, TMOD4, H2BC1, ARHGEF12, CXCL8, LAG3, SCAMP1, GALE, H2BC7, H2BC4, CCL13, PPP2CA, PPT1, PRAMEF10, CD69, PSMG3, SFTPD, SLC25A18, OMA1, F12, FANCM, CA4, NPLOC4,
ARHGEF16, HRK, ACE, CSNK2A1, CD82, MPZL1, PHB1, STAT6, IL1B, CSF2RB, PHB2, UQCRC2, PARM1, CRK, RARA, SFTPB, TNFSF4, FKBP1A, STAG3, SAE1, CXCL10, PEF1, SMC5, H1-1, SDF4,
SNHG12, UQCRC1, EIF2B2, ACO2, GP2, GSTA3, HFM1, PRAMEF6, MYLK, GSTA4, CLTA, SHMT1, LYZ, GSTA1, MED28, HSP90AA1, SMC1B, IL21R, GOLIM4, LY6E, MEGF6, GOLPH3, CD1D, XDH, YY1,
TSR1, ACTC1, ZNF410, DYRK1A, GPR139, DERA, CMPK1, EIF3F, DLX3, CD274, MMP11, CENPA, SLC27A5, DNAJC5, UBE2V2, A2M, COLQ, TTR, HRH4, NEIL2, RAB11B, NADK, GLYATL1, YKT6, OR10T2,
MMUT, SLC35E2B, PCNA, ATP12A, PIGG, MTSS1, KIFBP, ATP4A, COPB2, ERG, STPG1, ASIP, EIF3E, ARAF, PURA, MMP10, LBR, SACK1H, CYP4A22, CASS4, RAB17, UBE2K, FETUB, PCK2, ACSL1,
SEC24B, TLR2, SENP6, HLA-DQB1, PCK1, TNF, BSX, EXOC7, WFDC2, IL13RA1, ATP11A, SCN3A, PPBP, CDH1, PABPC1, KNG1, PEX1, CEACAM1, C3AR1, HSPA8, HLA-G, EPRS1, CD68, EEF1A1, TLR4,
PVALB, PER1, NAA15, TNFRSF18, DEGS1, WNT10A

Gene set: anther
The male reproductive organ enclosing and containing the pollen grains. (BRENDA Tissue and Enzyme Source Ontology, BTO_0000079)
